Organism: Homo sapiens
Source: GTRD 20.06 (part 3 of 4)
Method: at least one ChIP-seq meta-cluster of the factor in the promoter, -1000 to +100 bp from the transcription start site

Bound genes, continued:
H1-10, H1-2, H1-4, H1-9P, H2AC12, H2AC17, H2AC21, H2AX, H2AZ2-DT, H2BC17, H2BC26, H2BC5, H3-3A, H3C10, H3C12, H3C9P, H3P1, H3P15, H3P20, H3P3, H3P32, H3P41, H3P42, H3P43, H3P9,
H4C11, H4C16, H6PD, HAAO, HACD1, HACD2, HACL1, HACL2, HADHA, HAGH, HAPLN1, HAPLN3, HARBI1, HAS3, HAUS5, HAUS6, HAUS7, HAX1, HBP1, HBQ1, HCFC1, HCFC1R1, HCG20, HCG27, HCG9,
HCN1, HCN3, HCP5, HCRTR1, HCST, HDAC10, HDAC11, HDAC4, HDAC4-AS1, HDAC5, HDAC6, HDAC7, HDAC8, HDAC9, HDGF, HDHD3, HDLBP, HEATR5A, HEATR5A-DT, HEBP2, HECTD1, HECTD2, HECTD4, HECW1, HEMK1,
HERC1, HERC3, HERC4, HERC5, HERC6, HERPUD2, HERPUD2-AS1, HES1, HES5, HEXB, HEXIM1, HEXIM2, HEY1, HEY2, HEY2-AS1, HGFAC, HGS, HHATL, HHIP, HHIP-AS1, HIBADH, HIBCH, HIC1, HID1, HIF1A,
HIF1AN, HIGD2A, HILPDA, HILPDA-AS1, HINT1, HINT2, HINT3, HIP1, HIP1R, HIPK1, HIPK1-AS1, HIPK3, HIST1H3B, HIVEP1, HIVEP2, HIVEP3, HK1, HLA-DMA, HLCS, HLF, HM13, HM13-IT1, HMCN1, HMG20A, HMG20B,
HMGA1, HMGA2, HMGA2-AS1, HMGB1, HMGB1P36, HMGB3P22, HMGCR, HMGN1, HMGN1P6, HMGN3-AS1, HMGN4, HMOX1, HNRNPA1, HNRNPA2B1, HNRNPA3, HNRNPD, HNRNPDL, HNRNPF, HNRNPK, HNRNPL, HNRNPLL, HNRNPU, HNRNPUL1, HNRNPUL2, HNRNPUL2-BSCL2,
HOMER2, HOMER3, HOMEZ, HOOK2, HOPX, HOTAIRM1, HOXA1, HOXA10-HOXA9, HOXA13, HOXA4, HOXA5, HOXA6, HOXB3, HOXB5, HOXC10, HOXC13, HOXC13-AS, HOXC4, HOXC5, HOXD8, HPCAL1, HPS1, HPS3, HPS5, HPS6,
HPSE, HPX, HRK, HROB, HS1BP3, HS3ST1, HSBP1L1, HSD11B1L, HSD17B1, HSD17B11, HSD17B14, HSD17B3-AS1, HSD17B6, HSD17B7, HSD3B7, HSD52, HSDL1, HSP90AB1, HSP90B1, HSPA1B, HSPA1L, HSPA2, HSPA2-AS1, HSPA4L, HSPA5,
HSPA5-DT, HSPB1, HSPB2, HSPB2-C11orf52, HSPB6, HSPBAP1, HSPG2, HTD2, HTR1A, HTR1E, HTR3A, HTR5A, HTR6, HTRA3, HUWE1, HVCN1, HYAL2, HYCC1, HYI, HYOU1, IBA57, IBA57-DT, ICA1, ICA1L, ICE2,
ID2, ID2-AS1, IDE, IDH1, IDH1-AS1, IDH3A, IDI1, IDS, IDUA, IER2, IER5, IFFO2, IFI16, IFI35, IFI44L, IFI6, IFIT1, IFIT2, IFNAR1, IFNB1, IFNGR1, IFNL3, IFNWP19, IFRD1, IFT140,
IFT22, IFT25, IFT38, IFT43, IFT46, IFT56, IFT74, IGBP1, IGDCC4, IGF1, IGF1R, IGF2BP1, IGF2BP2, IGF2BP3, IGF2R, IGFBP3, IGFBP6, IGFL4, IGHMBP2, IGHV1-24, IGHV1-3, IGHV1-45, IGHV1OR21-1, IGHV7-81, IGKV6D-41,
IGLV1-36, IGLV1-40, IGLV1-44, IGLV1-47, IGLV1-51, IGLV11-55, IGLV3-19, IGLV3-21, IGLV3-32, IGLV4-69, IGLV6-57, IGLV9-49, IGLVV-66, IGSF11, IGSF21, IGSF3, IGSF9, IKBKB, IKBKB-DT, IKBKE, IKZF2, IKZF3, IL11RA, IL12A, IL12B,
IL13RA2, IL15, IL15RA, IL17D, IL17RA, IL17RC, IL17RD, IL18, IL18R1, IL19, IL1R1, IL1RAP, IL1RAPL1, IL1RAPL2, IL20, IL23A, IL34, IL4I1, IL6, IL6-AS1, IL6R, IL6ST, IL6ST-DT, IL7R, ILDR2,
ILF2, ILK, ILRUN, ILRUN-AS1, IMMP2L, IMP3, IMPACT, IMPDH1, IMPG1, INF2, ING1, ING2, ING2-DT, ING3, ING4, ING5, INHBA, INHBA-AS1, INIP, INKA1, INKA2, INMT, INMT-MINDY4, INO80B, INO80B-WBP1,
INO80C, INO80D, INPP4A, INPP4B, INPP5A, INPP5D, INPP5J, INPP5K, INPPL1, INSIG1, INSIG1-DT, INSL4, INSL6, INSR, INSYN1, INSYN2B, INTS1, INTS11, INTS14, INTS15, INTS3, INTS5, INTS6, INTS6-AS1, INTS7,
INTS8, INTS9, INTU, IPO11, IPO13, IPO7, IPO9, IPO9-AS1, IPPK, IQANK1, IQCH, IQCH-AS1, IQCM, IQGAP1, IQGAP2, IQSEC1, IRAG1-AS1, IRAK2, IRAK4, IREB2, IRF1, IRF2, IRF2-DT, IRF2BP1, IRF2BP2,
IRF2BPL, IRF6, IRF9, IRGQ, IRS1, IRX2, IRX6, ISG20, ISG20L2, ISL2, ISLR2, ISOC1, IST1, ISY1, ISY1-RAB43, ITFG1, ITFG2-AS1, ITGA1, ITGA10, ITGA11, ITGA2, ITGA2B, ITGA3, ITGA4, ITGA5,
ITGA6, ITGA8, ITGA9, ITGAM, ITGAV, ITGB1, ITGB2, ITGB3, ITGB3BP, ITGB5, ITGB7, ITGB8, ITGBL1, ITIH4, ITIH5, ITLN2, ITM2C, ITPK1, ITPKB, ITPKC, ITPR1, ITPR1-DT, ITPR2, ITPRID2, ITPRIP,
ITPRIPL1, ITPRIPL2, ITSN1, IVNS1ABP, IWS1, IZUMO4, JADE1, JADE2, JAG1, JAG2, JAGN1, JAK1, JAK2, JAKMIP2-AS1, JARID2, JARID2-AS1, JDP2, JMJD1C, JMJD1C-AS1, JMJD6, JPH2, JPH3, JPX, JRK, JUN,
JUNB, JUND, JUP, KALRN, KANK1, KANK2, KANSL1, KANSL1-AS1, KANSL3, KANTR, KAT2B, KAT5, KAT6B, KATNA1, KATNBL1, KAZALD1, KAZALD1-DT, KBTBD2, KBTBD3, KCMF1, KCNB1, KCND1, KCNF1, KCNH1, KCNH3,
KCNH4, KCNIP2, KCNIP2-AS1, KCNIP3, KCNJ11, KCNJ12, KCNJ18, KCNJ2, KCNJ2-AS1, KCNJ4, KCNJ5-AS1, KCNJ6, KCNK1, KCNK12, KCNK5, KCNK7, KCNMB4, KCNN1, KCNN2, KCNQ1, KCNQ2, KCNT1, KCP, KCTD1, KCTD10,
KCTD11, KCTD13, KCTD14, KCTD15, KCTD16, KCTD19, KCTD20, KCTD21, KCTD3, KCTD4, KCTD6, KCTD8, KDELR1, KDELR2, KDM1A, KDM1B, KDM2A, KDM3A, KDM3B, KDM4C, KDM4D, KDM5B, KDM6A, KDM6B, KDM7A,
KDM7A-DT, KEAP1, KGD4, KHDC1, KHNYN, KIAA0232, KIAA0319, KIAA0319L, KIAA0513, KIAA0753, KIAA0930, KIAA1191, KIAA1191P1, KIAA1217, KIAA1328, KIAA1549, KIAA1671, KIAA1958, KIAA2012, KIF11, KIF13A, KIF18A, KIF1A, KIF1B, KIF20B,
KIF21A, KIF21B, KIF22, KIF2A, KIF3C, KIFAP3, KIFBP, KIFC1, KIFC2, KIFC3, KIRREL1, KIRREL3, KITLG, KIZ, KLC2, KLC4, KLF10, KLF13, KLF17P2, KLF2, KLF2-DT, KLF2P2, KLF3, KLF4, KLF5,
KLF6, KLF7, KLHDC2, KLHDC8B, KLHDC9, KLHL13, KLHL2, KLHL20, KLHL21, KLHL22, KLHL24, KLHL25, KLHL27, KLHL3, KLHL35, KLHL4, KLHL42, KLHL5, KLK8, KLLN, KLRC1, KLRC2, KLRD1, KLRG1, KLRG2,
KLRK1, KMO, KMT2A, KMT2B, KMT2C, KMT2D, KMT2E, KMT5A, KMT5C, KPNA1, KPNA4, KPNA6, KPNA7, KPTN, KRAS, KRT16, KRT222, KRT223P, KRT23, KRT7, KRT7-AS, KRT78, KRT8, KRT80, KRT8P3,
KRTAP3-1, KRTAP4-8, KRTAP4-9, KRTAP5-5, KRTAP5-AS1, KRTCAP2, KRTDAP, KSR1, KTN1, KTN1-AS1, KXD1, KYAT1, KYNU, L2HGDH, L3MBTL1, L3MBTL2, LACTB2-AS1, LAD1, LAMA3, LAMA4, LAMA5, LAMA5-AS1, LAMB1, LAMB3, LAMC1,
LAMC2, LAMC3, LAMP1, LAMTOR2, LAMTOR5, LAMTOR5-AS1, LANCL1, LANCL2, LAPTM4A, LAPTM4B, LARP1, LARP1B, LARP4, LARP6, LARP7, LARS1, LARS2, LATS2, LCLAT1, LCN15, LCN2, LCN8, LCOR, LCORL, LCP2,
LCT-AS1, LDAF1, LDB1, LDB2, LDHA, LDHD, LDLRAD3, LDLRAD4, LEFTY1, LEMD1, LEMD2, LENEP, LENG9, LEPR, LEPROT, LERFS, LETM2, LETMD1, LFNG, LGI1, LGI4, LGR4, LGR6, LHFPL5, LHX1,
LHX2, LIFR, LIFR-AS1, LIG3, LIMA1, LIMCH1, LIMD1, LIMD2, LIMK1, LIMK2, LIMS1, LIMS2, LIN28B-AS1, LIN52, LIN54, LIN9, LINC-PINT, LINC00174, LINC00229, LINC00240, LINC00254, LINC00327, LINC00339, LINC00466, LINC00467,
LINC00473, LINC00513, LINC00574, LINC00601, LINC00605, LINC00609, LINC00615, LINC00620, LINC00629, LINC00635, LINC00642, LINC00664, LINC00680, LINC00682, LINC00687, LINC00690, LINC00706, LINC00707, LINC00850, LINC00853, LINC00857, LINC00871, LINC00881, LINC00886, LINC00896,
LINC00910, LINC00922, LINC00937, LINC00941, LINC00958, LINC01003, LINC01010, LINC01016, LINC01018, LINC01074, LINC01115, LINC01116, LINC01132, LINC01133, LINC01140, LINC01145, LINC01152, LINC01159, LINC01162, LINC01179, LINC01194, LINC01229, LINC01251, LINC01270, LINC01271,
LINC01275, LINC01278, LINC01322, LINC01336, LINC01339, LINC01366, LINC01392, LINC01399, LINC01409, LINC01411, LINC01426, LINC01451, LINC01500, LINC01503, LINC01513, LINC01527, LINC01550, LINC01558, LINC01569, LINC01589, LINC01600, LINC01607, LINC01609, LINC01623, LINC01630,
LINC01690, LINC01730, LINC01748, LINC01767, LINC01778, LINC01780, LINC01781, LINC01825, LINC01829, LINC01844, LINC01849, LINC01864, LINC01871, LINC01890, LINC01895, LINC01902, LINC01914, LINC01919, LINC01923, LINC01924, LINC01944, LINC01960, LINC01962, LINC01963, LINC01978,
LINC01990, LINC02015, LINC02026, LINC02028, LINC02029, LINC02032, LINC02068, LINC02093, LINC02098, LINC02118, LINC02128, LINC02168, LINC02172, LINC02193, LINC02209, LINC02236, LINC02243, LINC02268, LINC02273, LINC02274, LINC02280, LINC02288, LINC02293, LINC02303, LINC02324,
LINC02352, LINC02356, LINC02361, LINC02366, LINC02371, LINC02372, LINC02410, LINC02412, LINC02418, LINC02434, LINC02453, LINC02454, LINC02458, LINC02518, LINC02522, LINC02525, LINC02532, LINC02541, LINC02547, LINC02552, LINC02608, LINC02609, LINC02611, LINC02613, LINC02614,
LINC02615, LINC02643, LINC02684, LINC02688, LINC02709, LINC02716, LINC02724, LINC02733, LINC02749, LINC02757, LINC02762, LINC02764, LINC02777, LINC02798, LINC02800, LINC02815, LINC02817, LINC02823, LINC02843, LINC02846, LINC02863, LINC02870, LINC02872, LINC02875, LINC02889,
LINC02901, LINC02944, LINC02945, LINC02965, LINC02971, LINC02980, LINC02985, LINC03013, LINC03014, LINC03015, LINC03033, LINC03050, LINC03051, LINC03103, LINC03143, LINC03146, LINC03235, LINGO1, LINGO1-AS2, LIPE, LITAF, LIX1, LLGL2, LMAN2L, LMBR1,
LMBR1L, LMBRD1, LMBRD2, LMCD1, LMNA, LMO1, LMO2, LMO4, LMO7, LMTK1, LMTK2, LNCOC1, LNCTAM34A, LNPEP, LOC100128293, LOC100128362, LOC100128770, LOC100131041, LOC100419318, LOC100419928, LOC100420514, LOC100505942, LOC100506235, LOC100506474, LOC100507250,
LOC100507562, LOC100533631, LOC100652758, LOC101060067, LOC101926907, LOC101927269, LOC101927344, LOC101927413, LOC101927468, LOC101927557, LOC101927588, LOC101927608, LOC101927609, LOC101927661, LOC101927708, LOC101927822, LOC101927839, LOC101927847, LOC101927993, LOC101928053, LOC101928266, LOC101928450, LOC101928796, LOC101928893, LOC101929106,
LOC101929470, LOC101929488, LOC101929494, LOC101929566, LOC101929609, LOC101929657, LOC101929698, LOC102546299, LOC102723834, LOC102723971, LOC102724087, LOC105369167, LOC105369306, LOC105369885, LOC105369908, LOC105370061, LOC105370532, LOC105370777, LOC105370792, LOC105371062, LOC105371240, LOC105371734, LOC105371773, LOC105371789, LOC105372424,
LOC105372524, LOC105372705, LOC105372988, LOC105374235, LOC105374308, LOC105374524, LOC105374655, LOC105374971, LOC105374974, LOC105375635, LOC105375875, LOC105377134, LOC105377329, LOC105379109, LOC105379342, LOC105379350, LOC107984948, LOC107985792, LOC107986163, LOC107986178, LOC107986277, LOC107987282, LOC112268032, LOC112268136, LOC122526780,
LOC124900175, LOC124900192, LOC124900217, LOC124900268, LOC124900275, LOC124900316, LOC124900372, LOC124900409, LOC124900414, LOC124900421, LOC124900473, LOC124900516, LOC124900554, LOC124900637, LOC124900886, LOC124901582, LOC124901990, LOC124902108, LOC124902629, LOC124902860, LOC124902888, LOC124902923, LOC124903031, LOC124903436, LOC124903523,
LOC124903931, LOC124904154, LOC124904411, LOC124904522, LOC124904542, LOC124904546, LOC124904695, LOC124904769, LOC124904890, LOC124904963, LOC124905067, LOC124905134, LOC124906382, LOC124906712, LOC124909376, LOC124909425, LOC284788, LOC388282, LOC389602, LOC390332, LOC613206, LOC642361, LOC646012, LOC729732, LOC730338,
LOC730668, LOH12CR2, LOLI1, LONP1, LONRF1, LOX, LOXHD1, LOXL1-AS1, LOXL2, LPAR1, LPCAT1, LPCAT3, LPCAT4, LPGAT1, LPGAT1-AS1, LPIN2, LPIN3, LPP, LPP-AS2, LPXN, LRAT, LRATD1, LRATD2, LRBA, LRFN3,
LRIG1, LRIG2, LRIG2-DT, LRIG3, LRIG3-DT, LRP10, LRP1B, LRP2, LRP4, LRP4-AS1, LRP6, LRRC1, LRRC14, LRRC15, LRRC17, LRRC23, LRRC27, LRRC28, LRRC36, LRRC37A15P, LRRC37A3, LRRC37A5P, LRRC37A6P, LRRC37B, LRRC46,
LRRC49, LRRC4C, LRRC51, LRRC52, LRRC58, LRRC59, LRRC70, LRRC71, LRRC74B, LRRC8A, LRRC8C, LRRC8C-DT, LRRC8D, LRRC9, LRRD1, LRRFIP1, LRRFIP2, LRRIQ3, LRRN3, LRRTM3, LRRTM4, LSG1, LSM11, LSM14A, LSM14B,
LSM3, LSM4, LSM5, LSMEM1, LSP1, LSR, LST1, LTA4H, LTAP1, LTB4R2, LTBP1, LTBP2, LTBP3, LTBP4, LTF, LTK, LUC7L2, LUCAT1, LURAP1L, LURAP1L-AS1, LUZP1, LXN, LY6G5C, LY6K, LYPD1,
LYPD6, LYPLAL1, LYPLAL1-DT, LYRM4, LYRM9, LYSMD3, LYST, LZTR1, LZTS2, M1AP, M6PR, MACF1, MACIR, MACO1, MACROD2, MAD1L1, MADCAM1, MADD, MAEL, MAFA, MAFB, MAFG, MAFTRR, MAGEF1, MAGI1,
MAGI3, MAGIX, MAGOHB, MAL2, MALAT1, MALL, MAML2, MAML3, MAMLD1, MAN1A2, MAN2A1, MAN2C1, MANCR, MANEAL, MANSC1, MAOA, MAP1B, MAP1LC3B, MAP1LC3B2, MAP1S, MAP2, MAP2K1, MAP2K5, MAP2K7, MAP3K1,
MAP3K10, MAP3K11, MAP3K12, MAP3K15, MAP3K20, MAP3K3, MAP3K4, MAP3K4-AS1, MAP3K5, MAP3K6, MAP3K7, MAP3K7CL, MAP3K8, MAP4, MAP4K2, MAP4K3, MAP4K3-DT, MAP4K4, MAP4K5, MAP7-AS1, MAPK14, MAPK1IP1L, MAPK6, MAPK6-DT, MAPK8IP3,
MAPKAPK2, MAPKAPK3, MAPKBP1, MAPRE2, MAPT, MARCHF10, MARCHF10-AS1, MARCHF2, MARCHF4, MARCHF6, MARCHF7, MARCHF8, MARCHF9, MARF1, MARK1, MARK2, MARK2P5, MARK4, MARS1, MARVELD1, MARVELD2, MAST1, MAST2, MAST4, MAT2A,
MAT2B, MATCAP1, MATCAP2, MATN1, MATN2, MATR3, MAU2, MAZ, MB, MB21D2, MBD2, MBD5, MBNL1-AS1, MBOAT1, MBOAT7, MBTPS1, MBTPS2, MC3R, MC5R, MCAM, MCC, MCCC1, MCCC2, MCEE, MCF2L,
MCF2L2, MCFD2, MCIDAS, MCL1, MCM10, MCM7, MCOLN1, MCRIP2, MCTP1, MCTP2, MDC1, MDM2, MDM4, MDP1, MECOM, MED12L, MED13, MED13L, MED14, MED17, MED20, MED21, MED22, MED23, MED24,
MED26, MED27, MED4, MEF2A, MEF2C, MEF2C-AS2, MEF2D, MEGF10, MEGF8, MEIG1, MEIOB, MEIS1, MEIS2, MELTF, MELTF-AS1, MEMO1, MEOX1, MERTK, MEST, MESTIT1, MET, METAP1, METAP1D, METAP2, Metazoa_SRP,
METRN, METRNL, METTL1, METTL13, METTL15, METTL16, METTL17, METTL21A, METTL23, METTL25, METTL26, METTL2A, METTL5, METTL8, METTL9, MEX3A, MEX3B, MFAP5, MFF-DT, MFGE8, MFSD11, MFSD12, MFSD2B, MFSD6, MFSD8,
MGAM, MGAT4B, MGAT5B, MGC16275, MGC27382, MGLL, MGP, MGRN1, MGST3, MHENCR, MIA2, MIA2-AS1, MIA3, MIAT, MIB1, MICA, MICAL2, MICAL3, MICALL1, MICALL2, MICB, MICOS13, MICU1, MID1, MIDEAS,
MIDN, MIEF2, MIEN1, MIER1, MIF4GD, MIF4GD-DT, MIGA1, MIGA2, MILIP, MIMS1, MINCR, MINDY1, MINDY2, MINDY2-DT, MINPP1, MIPEPP3, MIR100HG, MIR101-2, MIR1238, MIR1243, MIR1245B, MIR1273C, MIR1293, MIR1302-3, MIR1322,
MIR1323, MIR138-1, MIR148B, MIR152, MIR153-1, MIR1538, MIR155HG, MIR181A2HG, MIR187, MIR1915, MIR1915HG, MIR193BHG, MIR194-2HG, MIR2113HG, MIR2276, MIR22HG, MIR23A, MIR27A, MIR3065, MIR3130-1, MIR3155A, MIR3165, MIR3181, MIR3185, MIR3188,
MIR3189, MIR3190, MIR3193, MIR3196, MIR3199-2, MIR31HG, MIR323B, MIR3613, MIR3659HG, MIR365BHG, MIR3661, MIR3663, MIR378D2HG, MIR3939, MIR3972, MIR3973, MIR4289, MIR4300HG, MIR4421, MIR4435-1, MIR4435-2, MIR4448, MIR4458HG, MIR4492, MIR4503,
MIR4505, MIR4512, MIR4515, MIR4521, MIR4522, MIR4525, MIR4531, MIR4645, MIR4664, MIR4672, MIR4677, MIR4726, MIR4727, MIR4733, MIR4754, MIR4794, MIR5008, MIR5188, MIR520C, MIR541, MIR548AQ, MIR548H3, MIR548X2, MIR550B1, MIR567,
MIR5708, MIR5787, MIR584, MIR6068, MIR6075, MIR6124, MIR638, MIR657, MIR6718, MIR6745, MIR6781, MIR6793, MIR6815, MIR6835, MIR6841, MIR6856, MIR6860, MIR6876, MIR7-3, MIR7-3HG, MIR7153, MIR7155, MIR7157, MIR759, MIR7845,
MIR7974, MIR7977, MIR8089, MIR933, MIR942, MIR99AHG, MIRLET7I, MISO1, MISP3, MITD1, MITF, MIX23, MKLN1, MKLN1-AS, MKNK2, MKRN2, MKRN2OS, MKRN3, MKS1, MLEC, MLF2, MLLT1, MLLT10P2, MLLT3, MLLT6,
MLXIP, MLXIPL, MMACHC, MME, MMP10, MMP11, MMP14, MMP16, MMP17, MMRN1, MMRN2, MMS19, MNAT1, MND1, MNT, MOB1A, MOB3A, MOB3B, MOCOS, MOK, MON1A, MORC2, MORC3, MORF4L1, MORF4L2,
MOV10, MOV10L1, MPC2, MPDU1, MPDU1-AS1, MPHOSPH10, MPLKIP, MPND, MPP1, MPP2, MPPE1, MPST, MPV17, MPZL1, MPZL2, MRAS, MREG, MRGPRG-AS1, MRM1, MRM3, MRO, MROH1, MROH5, MROH6, MROH8,
MRPL1, MRPL11, MRPL14, MRPL16, MRPL17, MRPL2, MRPL21, MRPL24, MRPL34, MRPL35, MRPL36, MRPL38, MRPL39, MRPL44, MRPL48, MRPL51, MRPL54, MRPL55, MRPL58, MRPL9, MRPS11, MRPS12, MRPS15, MRPS17, MRPS2,
MRPS27, MRPS28, MRPS30, MRPS30-DT, MRPS31, MRPS33, MRPS34, MRPS6, MRRF, MRTFA, MRTFB, MS4A15, MS4A6E, MSANTD3, MSC-AS1, MSH5, MSH5-SAPCD1, MSL1, MSL2, MSL3, MSMP, MT-CYB, MT-ND1, MT-ND2, MT-ND3,
MT-ND4, MT-ND4L, MT-TG, MT-TI, MT-TL1, MT-TM, MT-TP, MT-TR, MT2A, MTA1, MTA1-DT, MTA2, MTATP6P1, MTATP8P1, MTCL1, MTCL2, MTCO2P12, MTCO3P12, MTDH, MTERF1, MTF1, MTFR1, MTFR1L, MTG1, MTHFD1L,
MTHFD2, MTIF3, MTMR10, MTMR11, MTMR12, MTMR4, MTMR9LP, MTND1P15, MTND2P28, MTND4P28, MTND5P11, MTND5P30, MTOR, MTR, MTRES1, MTSS1, MTSS2, MTTP, MTUS1, MTUS2, MUC1, MUC13, MUCL1, MVP, MX2,
MXD1, MXD4, MXI1, MYC, MYCBP2, MYCBPAP, MYCL, MYCN, MYEOV, MYH10, MYH9, MYH9-DT, MYL5, MYL6, MYLIP, MYLK, MYLK3, MYNN, MYO10, MYO15B, MYO16, MYO18A, MYO19, MYO1A, MYO1B,
MYO1B-AS1, MYO1C, MYO1D, MYO1E, MYO1F, MYO3B-AS1, MYO5A, MYO5B, MYO6, MYO7A, MYOF, MYOM3, MYPN, MYRF, MYRIP, MYSM1, MYT1L, MZT2A, MZT2B, N4BP2, N4BP2L2, NAA15, NAA20, NAA25, NAA38,
NAA50P2, NAA60, NABP1, NABP2, NACA, NACA4P, NACC1, NACC2, NADK2, NADSYN1, NAE1, NAGK, NALT1, NANOS1, NANOS3, NANS, NAP1L1, NAPA, NAPEPLD, NARF, NARF-AS2, NASP, NAT1, NATD1, NAV1,
NAV2, NAV3, NBAS, NBN, NBPF1, NBPF11, NBPF12, NBPF15, NBPF25P, NBPF3, NBPF9, NBR1, NCALD, NCAPD2, NCAPG, NCAPH, NCBP2, NCBP2AS2, NCBP2L, NCBP3, NCDN, NCEH1, NCK1, NCK1-DT, NCKAP1,
NCKIPSD, NCOA2, NCOA3, NCOA4, NCOA5, NCOA7, NCOR1, NCOR2, NCR2, NDFIP1, NDFIP2, NDFIP2-AS1, NDRG1, NDST1, NDST2, NDST3, NDUFA12, NDUFA5P7, NDUFA6, NDUFA6-DT, NDUFA7, NDUFAB1, NDUFAF1, NDUFAF3, NDUFAF4,
NDUFAF6, NDUFB10, NDUFB7, NDUFB9, NDUFC1, NDUFS2, NDUFV2, NDUFV2-AS1, NEBL, NECAB2, NECAP2, NECTIN1, NECTIN2, NECTIN3, NEDD4, NEDD4L, NEDD9, NEGR1, NEK1, NEK2-DT, NEK5, NEK6, NEK7, NEK8, NELFA,
NELFCD, NEMF, NENFP3, NES, NET1, NETO2, NEU1, NEURL1B, NEURL2, NEURL3, NEURL4, NEXN-AS1, NF1, NFAT5, NFATC1, NFATC4, NFE2, NFE2L2, NFE4, NFIA, NFIA-AS1, NFIB, NFIC, NFIL3, NFKB2,
NFKBIA, NFKBIB, NFKBID, NFKBIL1, NFKBIZ, NFYC, NGDN, NGEF, NGFR, NGLY1, NHLRC1, NHS, NHSL3, NIBAN2, NIBAN3, NICN1, NIFK, NIFK-AS1, NIN, NINJ2, NIPA1, NIPAL1, NIPAL3, NIPBL, NIPSNAP2,
NKAIN1, NKAIN3, NKAPD1, NKAPP1, NKD2, NKILA, NKIRAS1, NKPD1, NKX2-1, NKX2-5, NLE1, NLGN1, NLK, NLRP12, NLRX1, NME1, NME1-NME2, NME2, NME3, NME6, NME9, NMNAT1, NMT1, NMT2, NMU,
NMUR1, NNMT, NNT, NOB1, NOC3L, NOC4L, NOL11, NOL12, NOL3, NOL4L, NOL6, NOL7, NOL9, NOM1, NOP10, NOP16, NOP2, NOP35P1, NOPCHAP1, NORAD, NOS1, NOS1AP, NOS3, NOSIP, NOTCH1,
NOTCH2P1, NOTUM, NOX4, NOX5, NOXA1, NPAS1, NPAS2, NPAT, NPC1, NPDC1, NPFFR2, NPLOC4, NPM3, NPNT, NPPC, NPR1, NPR3, NPTN-IT1, NPTX1, NPY1R, NQO1-AS1, NR1D2, NR1H2, NR1H3, NR2C1,
NR2C2AP, NR2E1, NR2E3, NR2F1, NR2F1-AS1, NR2F2, NR2F2-AS1, NR3C1, NR3C2, NR4A1, NR4A2, NR6A1, NRAD1, NRARP, NRBP1, NRDC, NRDE2, NREP, NRF1, NRG1, NRG2, NRG4, NRM, NRN1L, NRP1,
NRP2, NRTN, NRXN1, NRXN2, NRXN3, NSA2, NSD1, NSFL1C, NSG1, NSG2, NSMAF, NSMCE1, NSMCE1-DT, NSMCE2, NSMCE4A, NSUN2, NSUN4, NSUN5, NSUN6, NT5C, NT5C2, NT5DC2, NT5DC3, NT5M, NTAQ1,
NTF3, NTMT1, NTN4, NTNG1, NTNG2, NTPCR, NTRAS, NTRK1, NTRK2, NUB1, NUCB1, NUDT1, NUDT17, NUDT3, NUDT4, NUDT8, NUMA1, NUP107, NUP153, NUP155, NUP160, NUP188, NUP205, NUP210, NUP37,
NUP43, NUP58, NUP93, NUSAP1, NUTF2P6, NUTM1, NUTM2A-AS1, NUTM2B-AS1, NXN, NXPH3, NXT1, NYAP1, NYNRIN, OAF, OARD1, OAS1, OAS3, OASL, OASL2P, OAT, OAZ3, OBI1-AS1, OBSCN-AS1, OCIAD2, OCLN,
OCRL, ODAD1, ODAD4, ODAPH, ODF2L, ODR4, OGA, OGDH, OGFRL1, OGT, OLFM1, OLFM2, OLFML1, OLFML2B, OLFML3, OLMALINC, OLR1, OMA1, OOSP1P1, OPN3, OPTN, OR10J6P, OR12D3, OR1X1P, OR1X5P,
OR2B11, OR51I2, OR52H2P, OR9G1, ORC2, ORC4, ORC6, OS9, OSBP2, OSBPL1A, OSBPL3, OSBPL5, OSBPL6, OSBPL8, OSBPL9, OSGIN1, OSMR, OSR2, OSTM1, OTOP2, OTUB1, OTUB2, OTUD1, OTUD3, OTUD7B,
OTULIN-DT, OVCA2, OVOS2P, OXA1L, OXA1L-DT, OXCT1, OXLD1, OXR1, OXSM, OXSR1, OXTR, P2RX4, P2RX5, P2RX6, P2RY2, P2RY6, P2RY8, P3H2, P3H2-AS1, P3H4, P4HA1, P4HA2, P4HA3, P4HTM, PA2G4,
PABPC1, PABPC1L, PABPC4, PACS1, PACS2, PACSIN1, PACSIN2, PACSIN3, PADI2, PADI4, PAFAH1B1, PAFAH1B2, PAFAH2, PAIP1, PAIP2, PAK1, PAK4, PALD1, PALLD, PALM, PALM2, PALM2AKAP2, PALM3, PALMD, PALS1,
PAM, PAN2, PAN3, PANK2, PANK3, PANX1, PAQR4, PAQR5, PARAIL, PARD3B, PARL, PARM1, PARN, PARP10, PARP11, PARP12, PARP3, PARP6, PARPBP, PARVB, PASK, PATJ, PATZ1, PAWR, PAX5,
PAX9, PAXBP1, PBLD, PBX1, PBX1-AS1, PC, PCAT19, PCAT7, PCBD2, PCBP1, PCBP1-AS1, PCBP2, PCBP3, PCBP4, PCCA, PCCB, PCDH1, PCDH10, PCDH15, PCDH7, PCDH8, PCDHA1, PCDHA10, PCDHA12, PCDHA3,
PCDHA4, PCDHA5, PCDHA6, PCDHA7, PCDHA8, PCDHAC1, PCDHB10, PCDHB11, PCDHB12, PCDHB13, PCDHB14, PCDHB15, PCDHB16, PCDHB17P, PCDHB18P, PCDHB2, PCDHB3, PCDHB4, PCDHB5, PCDHB6, PCDHB7, PCDHB9, PCDHGA1, PCDHGA10, PCDHGA11,
PCDHGA12, PCDHGA2, PCDHGA3, PCDHGA4, PCDHGA6, PCDHGA7, PCDHGA8, PCDHGA9, PCDHGB1, PCDHGB2, PCDHGB3, PCDHGB5, PCDHGB6, PCDHGB7, PCDHGB9P, PCDHGC3, PCED1B, PCF11, PCGEM1, PCGF2, PCGF5, PCGF6, PCID2, PCIF1, PCLAF,
PCLO, PCM1, PCNA, PCNP, PCNX1, PCNX3, PCOLCE, PCOLCE-AS1, PCOLCE2, PCP4, PCSK1, PCSK7, PCSK9, PCTP, PCYT2, PDCD10, PDCD1LG2, PDCD4, PDCD6, PDE1A, PDE2A, PDE2A-AS1, PDE3A, PDE3B, PDE4B,
PDE4D, PDE4DIP, PDE5A, PDE6D, PDE7A, PDE7B, PDE7B-AS1, PDE8A, PDE9A, PDF, PDGFA, PDGFA-DT, PDGFB, PDGFC, PDGFRA, PDGFRB, PDHA1P1, PDIA3, PDIA6, PDIK1L, PDK2, PDLIM1, PDLIM2, PDLIM5, PDP1,
PDPK2P, PDRG1, PDS5A, PDS5B, PDSS2, PDXDC2P-NPIPB14P, PDXK, PDZD2, PDZD7, PDZD8, PDZD9, PEAK1, PEG10, PEG13, PELI1, PELI2, PELO, PELO-AS1, PELP1, PELP1-DT, PER1, PER2, PERP, PES1, PEX10,
PEX11B, PEX11G, PEX12, PEX13, PEX19, PEX5, PFAS, PFDN1, PFDN4, PFKFB3, PFKFB3-AS1, PFKL, PFKM, PFKP, PFN1, PGAP2, PGAP3, PGAP4, PGBD1, PGBD2, PGBD5, PGCKA1, PGF, PGLS, PGLS-DT,
PGLYRP2, PGM1, PGPEP1, PGRMC2, PHAX, PHB1, PHC1, PHC2, PHETA1, PHF11, PHF19, PHF20, PHF21A, PHF24, PHF3, PHF7, PHF8, PHGDH, PHIP, PHKA2, PHKG1, PHLDA1, PHLDB1, PHLDB2, PHLPP1,
PHOSPHO1, PHOSPHO2, PHPT1, PHTF2, PHYH, PHYHD1, PHYHIP, PI3, PIAS1, PIAS2, PIAS3, PIAS4, PICALM, PICART1, PIERCE1, PIERCE2, PIEZO1, PIGC, PIGF, PIGH, PIGO, PIGO-AS1, PIGW, PIGZ, PIH1D2,
PIK3AP1, PIK3C2B, PIK3C3, PIK3CA, PIK3CB, PIK3IP1, PIK3R1, PIK3R2, PIK3R3, PIK3R4, PIK3R5, PILRA, PIM1, PINK1, PIP4P2, PIP5K1B, PIP5K1C, PIP5KL1, PIPOX, PIRAT1, PISD, PITHD1, PITPNA, PITPNB, PITPNC1,
PITPNM1, PITPNM3, PITX1, PITX1-AS1, PIWIL2, PIWIL4, PJA2, PKD1L2, PKD2, PKHD1, PKIG, PKM, PKMYT1, PKN1, PKN2, PKN2-AS1, PKN3, PKNOX2, PKNOX2-DT, PKP3, PKP4, PKP4-AS1, PLA2G3, PLA2G4A, PLA2G4C,
PLA2G4D, PLA2G4E-AS1, PLA2G6, PLAAT1, PLAAT4, PLAC1, PLAC8, PLAC9, PLAC9P1, PLAGL2, PLAT, PLAU, PLB1, PLBD1, PLBD2, PLCB2, PLCB3, PLCD3, PLCD4, PLCG1, PLCL2, PLCZ1, PLD1, PLD2, PLD6,
PLEC, PLEKHA1, PLEKHA2, PLEKHA4, PLEKHA5, PLEKHA6, PLEKHA7, PLEKHA8P1, PLEKHF1, PLEKHG2, PLEKHG4, PLEKHG5, PLEKHH1, PLEKHH3, PLEKHJ1, PLEKHM1, PLEKHM3, PLEKHO2, PLK1, PLK2, PLK3, PLOD1, PLOD2, PLP1, PLPP1,
PLPP3, PLPP6, PLPPR2, PLS1, PLS3, PLSCR1, PLSCR3, PLSCR4, PLXDC1, PLXNA2, PLXNA4, PLXNB3, PM20D2, PMEPA1, PMFBP1, PML, PMP22, PMPCB, PMVK, PNCK, PNISR, PNKD, PNLIPRP1, PNMT, PNO1,
PNPLA6, PNPO, PNRC1, PNRC1-DT, PNRC2, POC1A, POC1B-GALNT4, PODNL1, POFUT1, POFUT3, POGZ, POLA1, POLA2, POLD1, POLD4, POLDIP2, POLE, POLE3, POLG2, POLI, POLM, POLQ, POLR1C, POLR1F, POLR1G,
POLR1H, POLR1HASP, POLR2B, POLR2C, POLR2D, POLR2H, POLR2J3-UPK3BL2, POLR2J4, POLR3A, POLR3B, POLR3C, POLR3E, POM121, POM121L2, POMGNT1, POMK, POMT2, PON1, POP4, POP7, POPDC1-AS1, POR, PORCN, PORCN-DT, POU2AF1,
POU2AF3, POU2F1, POU2F2, POU2F3, POU3F1, POU6F1, POU6F2, PPA1, PPA2, PPARD, PPARG, PPARGC1A, PPARGC1B, PPBPP2, PPCDC, PPDPF, PPFIA1, PPFIA2, PPFIA3, PPFIBP1, PPFIBP2, PPHLN1, PPIA, PPIAP63, PPIAP68,
PPIB, PPIC, PPID, PPIF, PPIL4, PPIL6, PPM1B, PPM1D, PPM1F, PPM1H, PPM1J, PPM1L, PPME1, PPOX, PPP1CA, PPP1CB, PPP1CC, PPP1R11, PPP1R12A, PPP1R12A-AS1, PPP1R13L, PPP1R14A, PPP1R14B, PPP1R14B-AS1, PPP1R14C,
PPP1R14D, PPP1R18, PPP1R21, PPP1R3B, PPP1R3C, PPP1R3E, PPP1R7, PPP1R9A, PPP1R9B, PPP2CA, PPP2CB, PPP2R1B, PPP2R2A, PPP2R2C, PPP2R3A, PPP2R5A, PPP2R5B, PPP3CA, PPP3CA-DT, PPP3CB, PPP3CB-AS1, PPP3CC, PPP3R1, PPP4R1, PPP4R3A,
PPP6C, PPP6R2, PPP6R3, PPRC1, PPT1, PPT2, PPT2-EGFL8, PRAG1, PRAME, PRAME-AS, PRANCR, PRCC, PRDM1, PRDM10, PRDM11, PRDM16, PRDM16-DT, PRDM4, PRDM8, PRDM9, PRDX1, PRDX5, PRDX6, PRECSIT, PRELID2,
PRELID3BP5, PREP, PREX1, PRICKLE1, PRICKLE2, PRICKLE2-AS3, PRICKLE3, PRIM2, PRIMPOL, PRKAA1, PRKAA2, PRKAB1, PRKAB2, PRKACA, PRKACB, PRKAG1, PRKAG2, PRKAR1A, PRKAR2A, PRKAR2A-AS1, PRKCD, PRKCE, PRKCG, PRKCH, PRKCQ,
PRKCQ-AS1, PRKCSH, PRKCZ, PRKCZ-DT, PRKD2, PRKD3, PRKD3-DT, PRKG1-AS1, PRKG2-AS1, PRKRIP1, PRLR, PRMT1, PRMT2, PRMT2IP, PRMT3, PRMT5, PRMT7, PRNT, PRO1804, PROM2, PROSER2, PROSER3, PRPF18, PRPF19, PRPF38B

Factor: STAG2 (STAG2 cohesin complex component)
